Gene set: germ cell
Species: Homo sapiens
Database: Harmonizome dataset TISSUES Text-mining Tissue Protein Expression Evidence Scores
Description: 1. A gamete (as an egg or sperm cell) or one of its antecedent cells. 2. A mature male or female germ cell usually possessing a haploid chromosome set and capable of initiating formation of a new diploid individual by fusion with a gamete of the opposite sex. (BRENDA Tissue and Enzyme Source Ontology, BTO_0000535)
Set type: tissue
Association: protein-tissue associations from automated text-mining of biomedical literature
Measurement: association by text-mining

Genes (1638):
GNRH1, AMELX, AFP, DAZL, GDF9, AMELY, ZP3, STRA8, PIWIL1, AMH, BMP15, ZP2, CDK1, ZP4, KCNJ3, POU5F1, CHRNA4, AMBN, SYCP3, NANOG, ACR, ZP1, POU5F1B, DDX4, DNMT3L,
CBARP, CPEB1, KCNJ2, FSHR, ALPG, MMP20, DMRT1, ALPP, NANOS2, ALPL, ENAM, CCNB1, KCNJ5, PRM1, MSH6, KCNA1, ZBTB16, DAZ1, KITLG, DAZ2, DSPP, CFTR, SPO11, H1-6, FIGLA,
NANOS3, SYCP1, H3-3B, H3-3A, NOBOX, H3-7, SGK1, SRY, CREM, KCNE1, IGF1, TP53, ZAR1, GRIN2A, DND1, DNTT, AR, DNMT3A, BMP4, TNP2, NEDD4L, TSPY1, NANOS1, KCNQ1, KCNJ1,
ADAM2, CCNB2, KCNA2, GTF3A, SLC3A1, GJA1, SOHLH2, PRM2, LDHC, INHA, ALB, HSD3B1, SLC22A6, SOX2, GFRA1, GDNF, NPM2, KCNA5, DNMT3B, SALL4, CALM2, CALM1, CALM3, PLCZ1, INS,
KCNA4, AMFR, TSPY3, TSPY10, TUBA1A, NLRP5, WNK4, FOXL2, PIWIL4, NR6A1, DPPA3, BAX, FBXO43, H4C3, H4C2, H4C1, H4C6, H4C5, H4C4, H4C12, H4C11, H4C9, H4C8, H4C15, H4C14,
SOHLH1, H4C13, H4C16, PCNA, PIWIL2, IGF2R, DNAH8, H1-8, SLC28A1, CCNA1, SMC1B, SNRPN, ESR1, KCNJ4, SGK3, SLC2A1, CASP3, DICER1, KLK4, DDX19B, KCNJ11, GRIN2B, TNP1, SHBG, DNMT1,
OVGP1, KCNC1, HSPA4, MAGEA4, ESR2, DDX25, CD9, SLCO1B1, SCN4A, WDR20, SLC4A4, AMTN, GPR3, ABCC8, INSL3, P2RX2, IZUMO1, PRDM14, MLH1, STAU1, AURKB, SCNN1G, IGF2, ESPL1, TEX14,
RBMY1A1, TSPO, LHCGR, WEE2, FUT4, GRIN2C, RAD51, TF, AQP1, HTR3A, FST, MGAM, IFI30, COIL, KCNQ2, KCNJ12, CSNK2B, ADGRA3, H2AC20, H2AC18, H2AC19, PUM2, SLC22A8, CYP26B1, MNX1,
H2AX, YBX2, CPSF3, RHCG, TGFB1, GRIA1, PGK2, CTCFL, TUFT1, PLK1, SPAG9, AQP3, SLC28A2, WNK3, ODAM, SPAM1, IFT122, ACTG1, AQP2, MSX1, STAG3, SLBP, STAR, GRIN2D, FRY,
HSPA2, KCNH2, CDC20, SLC6A1, HAS2, CTCF, GJA3, KCNAB1, TDRD1, MIF4GD, ACTB, ADCY2, SOD2, ACP3, SOX9, PARN, FGF4, RNASEH2A, TEX101, SGO2, SLC1A5, TENT2, KLF4, FASLG, TDRD7,
ETV5, BMP8B, SP6, CSN1S1, KCNMA1, BMP6, KCNB1, DDX47, AURKC, FMN2, SRSF2, CDH2, CATSPER1, GPX4, LHX8, GJA8, SLC26A2, CSTF2T, INCENP, OCLN, SMC3, MSX2, GJB1, FGF2, RPS6,
CYP19A1, LDHA, PDE3A, MOV10L1, DDX3Y, ATM, CDH1, WEE1, NXF2B, NXF2, G6PD, SCNN1A, TNFAIP6, SHH, P2RX4, MAEL, CDK2, RBMXL2, SLC34A2, NOTCH1, AKT1, TEX12, NXF1, HRAS, PADI6,
SLCO1B3, CLDN11, GPX1, PRL, GSTA1, KCNJ16, TAP1, GSTA3, HSF1, KCNK18, GSTA2, GLB1, MACROH2A1, CHRNA1, GSTA4, CDC25C, LSM14A, BUB1, SCN8A, SRC, SCN3A, KCNK9, GATA4, FN1, NASP,
GPX5, SOX17, CYP51A1, PABPC1, TEX11, MIP, P2RX1, CYP17A1, KCNQ3, ZPBP, ODF1, CAT, MCM8, SLC3A2, GPER1, HORMAD1, PRDM1, SLC1A6, TDRD9, SLC10A1, CDC25B, SLC29A1, SLC1A3, KIT, FGF1,
FBLL1, SYCP2, CLGN, SLCO1C1, BNC1, PGR, H1-7, CCND2, ADCY10, SAGE1, SLC29A2, RXFP2, AMHR2, SPRY4, PCNT, SLC26A9, AREG, SLC25A31, FBXO5, PEG3, SPIN1, SLC34A1, ZFY, MEIG1, STX1A,
SLC6A19, TLK2, ASIC2, AQP7, SLC26A6, SLC13A3, BMP2, ATF7IP, HASPIN, CNTLN, DNAJB6, AKAP3, KCNJ10, UTF1, RACGAP1, SLCO4A1, H2AB2, SLC17A5, H2AB1, RIC3, RPL10AP3, SLC4A2, EIF4E, FXYD1, NUMA1,
AKAP4, GPC3, TESMIN, WT1, P2RX3, HCN2, CPSF1, COLEC12, SUCLG2, DHH, BUB1B, MLH3, DDX24, UBE2S, H2AC17, AQP8, WNK1, H2AC11, BUB3, SPAG4, HOOK1, VCL, ANLN, SLC13A2, DMC1,
MMP25, SLC2A9, H2AZ2, ACRV1, KCNE3, UBE2H, FGF9, FMR1, FABP9, H2AC14, H2AC7, H2AC12, H2AJ, MACROH2A2, PRSS8, TJP1, KCNE2, H1-1, SLC2A8, TFAP2C, HSPA1B, H2BC1, BICD1, NEDD4, PAX9,
SLC4A1, H2AC8, H2AC4, SLC2A2, SYCE2, SCN2A, ITGA6, DAZAP1, FZR1, GAPDH, PRMT5, TRPV1, NEK2, PRDM9, CTSL, FGFR2, RSPO1, SMC6, SCN5A, AURKA, TSKS, CDC25A, EREG, EEF1A1, TERT,
TDRD5, GGNBP1, GJB2, LEP, AQP4, RPL10A, PITX2, DDX6, UBB, MAGEA1, NUCLEOLIN, HSP90AA1, SCNN1B, FURIN, CA2, RUNX2, RAD21, TSSK2, HEBP1, SLCO2B1, SMAD2, EGFR, GPR12, BRDT, EIF4G1,
CLCNKB, EEF1A1P6, ASTL, H2BC26, H2BC18, TBP, H2BC9, H2BC5, KCNJ9, SLC22A1, SLC1A2, RNASE1, TRHR, ITPR3, RPS27A, CLCN5, XPO1, SPATA4, SMC5, MSH4, CTNNB1, ACE, RPL5, SLC5A1, SLC36A1,
BMPR2, KCNQ4, PDHA2, AQP5, CD46, H2BC7, H2BC4, SLC7A5, BGLAP, BMPR1B, PKMYT1, CLCNKA, CCNB3, SLC2A5, ITPR1, ZAR1L, GPI, HCN1, KCNB2, SLC25A18, HK1, MAGEC1, TAF7L, ASIC1, CRISP2,
PGK1, BCL6B, USP9Y, BCL2L1, IBSP, NME2, BAK1, UBE2B, PTGS2, CDX2, PLK2, DLK1, KCNA6, SPP1, MBD3L1, EIF4E1B, DPPA2, HSF2, CDC42, MYBL1, HNRNPDL, SLC7A6, TFAM, CLCA4, AGO2,
CBS, CBX1, CTSD, GUSB, KRT14, OOSP1, MBD3L2, CASP9, NAV1, SLC12A7, SCN1B, CLU, DPPA4, MEI1, ZHX2, PTTG1, PRKN, TES, RNF17, NGF, ITGA2, IL1A, CBX3, SLC20A2, KHDRBS1,
SPA17, PRKAR2A, HDAC1, NME1-NME2, RB1, UBC, CLNS1A, BSND, KIF11, TSSK6, CPEB2, INHBB, TXNDC2, CD44, NOG, CCNA2, CIMAP1A, TGFB3, APAF1, FUT3, STARD6, MSH5, MAN2A2, NOS3, GGN,
FTL, OAZ3, FTH1, UBR2, PLK4, TBPL2, TRPV5, UBE2A, SLC15A1, SLC22A11, SMR3B, AQP6, BMP7, RFPL4A, KCNC4, H2AZ1, HNRNPC, ANXA5, PAPOLA, RBM44, SPIRE2, PTCH1, MAPK1, PTEN, TYRO3,
RNF4, HSD17B6, CLCN1, ALG11, CASP8, BSG, RPL15, TCP10L2, SLC4A8, IGFBP3, PAIP1, FSHB, CLCA2, NLRX1, FMN1, ZAN, SLC16A3, DPPA5, FGFR3, NR5A1, TOP1, SYCE1, GNAQ, ZPBP2, RGS4,
SLC26A3, OPRM1, ATP1A4, IGF1R, UPF2, TGFB2, TET3, ENO2, CDK4, GDF3, CIRBP, ADCYAP1, BRCA1, CSH1, SUV39H1, ZFP57, SLC26A4, CRIPTO, FAM20A, UBE2K, P2RY2, SPATA12, INHBA, SMAD5, MAK,
NLRP14, SPAG16, PGRMC1, PLG, RGPD5, RGPD6, SMARCA4, SPATA22, SPAG5, MAPK3, OSCP1, DKKL1, SPATC1, TBPL1, TSN, PARP1, DNAH9, CSH2, PAPOLB, ZFX, PANX1, SLC22A9, SGO1, SMAD4, YES1,
GOPC, JUN, PTPA, NLRP7, SLC16A4, HSPA1A, DCTN1, GJA4, GOLGA3, BMP8A, GYG1, CRISP1, TUBD1, SORD, KCNV1, CT45A1, KCNK13, HSPA8, TSPAN16, NHERF2, UCHL3, FANK1, KHDC1, BTNL2, SOX30,
GTF3C1, MYB, GTF2A1L, CTAG2, DDI2, KCNU1, FGF10, HCN4, HTR2C, PAEP, FXYD3, PTCH2, SPEM1, EIF5B, TEKT1, GH1, SLC12A1, LEO1, TESK1, TCP10L3, PFKP, AMER1, MAGEA3, SLC22A12, KRT7,
RET, ATP11A, SOX3, CREB1, GLI1, AHR, LDHB, PGF, MAD2L1P1, CDK7, FOXO3, NES, SLX4, CYP26A1, BCL2L10, KCNJ14, FOS, PAIP2, HAT1, PAQR7, INSR, CLCA1, SPAG6, TACR2, TDRKH,
DYRK1A, JAG2, FYN, TNF, KDM5B, TRPV3, SLC26A8, HORMAD2, SEM1, ACHE, KRT18, XPO5, SPAG8, STK31, CANX, TOPBP1, CATSPER2, SLC12A3, KCNH5, H3C13, H3C14, H3C15, OXCT2, ITGB1, KRAS,
DCP1A, DYNLT2, TNC, ERCC4, RBBP4, SLC36A2, JMY, SYCP2L, LDLR, SLC7A7, PDPN, PKD2, BIRC5, SPATA16, NTF4, CSNK2A1, SLC12A6, TCFL5, ACTR3, SLC22A2, SLC46A1, ATIC, RHBG, SUMO2, NECTIN1,
VRK1, KCNQ5, GRM1, KCNE4, PCSK4, WBP2NL, CNGB3, PRSS21, MDC1, TEX19, PIAS2, SLC43A1, PZP, SLC2A12, CBX5, SLC2A14, FGFR1, PPP1CC, NEK1, GNRHR, TXNDC8, ACVR1B, SPATA17, CSF1, TRPV6,
HMGB2, HACD1, BAGE2, SETDB1, MAD2L1, NLRP9, RBMXL1, ISM2, JAK2, EPS8, NR0B1, NOTCH2, RFWD3, CFAP300, TEKT3, TET1, SLC1A1, GREM1, CLEC10A, PLA2G6, RBMY1B, GRIK1, TFPI, ACTG2, RARA,
TCL1A, KCNC3, AKAP1, KIF4A, AFDN, PFN3, ADAMTS1, CNGA3, TAF4B, ACVR2A, ZNF473, SPDYE1, BTC, MECOM, CENPE, LGALS4, THY1, KCNK3, CSTF3, PHTF1, STAT3, VCY, VCY1B, SCN10A, CYP11A1,
PLAT, DDX3X, POTEF, LSM14B, GTSF1, SEPTIN12, TDRD6, RUNX1T1, PTHLH, ASF1B, FANCL, DSE, MDM2, SLC16A7, ANK1, HSPE1, TCF4, NOTCH2NLA, H1-9P, FIGNL1, SUMO1, CALR, PLAU, INSL6, IP6K1,
KCNA10, MAD2L2, CDKN2D, GRK3, FXYD7, MSH2, RFX2, RHAG, PATL2, TXLNGY, CLPSL1, CATSPER4, CFI, LY6K, SLC11A2, NPR1, IRX3, PRND, JAG1, SPEF2, SLC6A11, AQP10, CD34, AVEN, CENPB,
LYPD4, EMB, FAM3B, PFN2, SLC26A7, DNM2, GHR, LYNX1, GJC1, ADRB2, BDNF, LATS2, PFN1, LIG1, CDKN1B, TAF10, VCAN, PFN4, GUCY2C, ELAVL2, KLF10, HUS1B, DPY19L2, GATA6, PKD2L1,
RBM10, SLC6A18, PATZ1, CDY1, TAF5, RSPH1, HOXA4, FANCD2, OAZ1, LIG3, RBMX, AKAP11, DRC9, CPEB3, KCNJ8, BOK, ODAPH, TSNAX, SUMO3, THOC7, VSTM2A, TRIQK, CELF1, CCND1, SEC22A,
GRB2, ANO1, MMP2, CPSF2, SLC5A4, NLRP2, CDKN2A, HDAC2, P2RX7, ACRBP, TERB1, PRC1, SMCP, SDC1, RPS6KA2, TAF1L, OOEP, NSF, SPZ1, PTPN3, PPP1R7, SPATA6, SLC17A3, SLC51B, SMARCA5,
SYMPK, CSTF2, RBP1, BCL2, PRKD3, LYZ, ARHGAP20, RDH5, DLX3, NR3C1, SLC38A2, ATP8B3, ADAM28, PDGFRA, SKP1, LEF1, AQP9, UBE2D2, ZFP42, KCNC2, SMC1A, POMC, PDE11A, PCSK6, KIFC1,
PRP4K, TRIM28, GRB7, RPS4Y2, KCNK10, ERMP1, CD79A, DMRTB1, FXR1, IL1B, NPPC, H1-5, NGFR, CXCL12, EMD, LAMP1, RYR1, FAM20C, ADAM5, BRD2, RIPK4, CTSB, TRIM27, FSIP2, MARK2,
CDK6, PHF7, SLC6A4, HSPA4L, PTGES, HSPD1, PRDX6, SMO, DDX20, FGF8, NECTIN2, DIABLO, CHRM2, MAPK14, SLC2A6, SNRNP200, EZH2, TXNDC9, AGO3, CNGA4, PSG9, CLCN3, TAF6, TSSK4, SDAD1,
PNMA2, PTPN11, PRDX2, MTM1, NR5A2, IP6K2, PRKAR2B, MCM9, CHRD, ERBB2, CDC6, ABCB1, NUP98, GRIA4, SLC30A1, ID4, TSPYL2, KIF2C, ESPN, SLC51A, MND1, KCNAB2, SYT6, MAP2, KLC3,
HSP90AB1, DECR1, CALB2, BBOX1, CDY1B, MTOR, TSC22D3, EPPIN, SLC7A4, NEDD1, ARL4A, MNS1, VPS72, SLC23A1, WNT11, NPM3, IRF6, FABP12, VCP, PTH, MED28, ZDHHC14, SLC16A10, GNPDA1, CKS2,
HDAC9, IRX6, BANF1, MECP2, DYNLT3, GRIP2, RPL13A, PKNOX2, MAU2, SLC22A7, SNORA29, CDK11A, TRIM37, RAD9B, WDR77, RBMY1J, SHB, INPP5B, CLDN3, SLC7A8, CDIPT, SLC14A2, RPS8, CHRFAM7A, ODF2,
HPGDS, SMC2, SLC29A3, DLL1, SLC10A5, CCNE1, BCHE, NUP153, ALDH1A2, TAF4, SLC26A1, DMRT3, KCNH1, H1-0, BEGAIN, WFDC10A, SLC6A20, NDC80, TNFRSF11B, SERPINB6, ATRX, SLC1A7, AKAP13, EHMT2, GJB3,
PLAGL1, LMNA, CLCN6, SPARC, ARPC3, MARCHF11, RECQL5, GCAT, DROSHA, TLK1, TRH, SOSTDC1, ARID4B, GSR, MAST4, CCT5, FOXP2, CHEK1, SLC14A1, POTEI, VLDLR, ABCG2, PTER, MTMR2, TCF3,
STX8, RBSN, B4GALT6, SLC22A20P, NHERF1, UBTF, CTAG1A, TPT1, NRAS, SLC5A8, PRKDC, LEPR, YY1, ASF1A, ACT, EED, TRIP13, JUP, LHX6, NDN, SUZ12, BARX1, AKAP8, F8, TXN,
CDKN1C, TIMP2, DXO, TET2, ELAVL1, PARP2, LAP3, DDX10, ATP1A2, UTP14A, RO60, SHISA9, KCNK5, SLC10A6, TMSB4X, NDUFAF3, XPOT, PENK, ACTL7A, STK4, CCND3, GRIN1, CPEB4, RGS7, HOXA1,
SUN5, CD4, PSMB9, TAF7, DBI, RHO, TEX13B, CACNA1B, ATP1A1, LRWD1, PSMB1, UBA1, SLC7A2, SLC41A2, PRKCI, SLC41A1, FTHL17, MFGE8, SLC8A1, CHRAC1, VAPA, CTAG1B, KCNK2, NODAL, ZGLP1,
KRT5, CIB3, FOXJ2, PDE4A, SYP, DZIP1, KCNMB3, KHDRBS3, ASIC3, MAP4K5, SOX8, SRSF3, KLHL10, HOXD1, PPP1R11, LGALS1, MAPK8, MTBP, GAPDHS, PLA2G1B, MDH1, HSD17B1P1, CNR1, DUSP13B, MBP,
F2R, C1QBP, PTPRD, KRT8, ME3, PKM, MAGEB4, BCL2L11, BNC2, PTPN12, HSPB9, CREBBP, USP2, INTS10, TSNAXIP1, HMGA1, ATP5MK, ZDHHC3, NPS, RNF2, HPRT1, DHX38, ZFPM2, SRRD, SET,
FLACC1, ACTRT3, KDM1B, HLA-G, TRA2B, PDGFRB, AGO1, TAC1, NGDN, MTA1, NPPA, PAIP2B, SIRT1, FANCM, SPACA1, TEKT4, KLHL2, USP8, HNRNPA1, MET, DDX42, CBY2, THAP4, GRM5, NNAT,
SLC13A4, CHD3, XRN1, SMAD6, CYP1A1, SLC19A2, TYR, XRCC1, KMT2A, TRO, PCDHA3, YIPF4, RAN, TGFBR1, CACNA1H, SLC39A14, NDFIP2, LRP5, PPP1CA, DMPK, ADCY3, SP3, IPO5, NLRP8, ZKSCAN7,
HES4, H1-2, DLX5, BGN, STIM1, SPINT2, DDX50, PYROXD1, AKR1B1, PEBP1, CMTM2, APP, DNAJA2, GPR149, MICAL2, PRSS42P, PPM1J, GAL3ST1, SHMT1, ADAD1, RFX4, RPS6KA3, MAP4, SMAD9, CRYGD,
IFITM2, SLC9A3, CBX2, RNF212, TDG, PTGDS, ACTA2, BLOC1S2, KDM5D, FGF14, HFM1, TGFBR2, TRPC6, PTBP1, RAC1, ADAM15, SEBOX, MDK, MCM7, WNT1, DCAF12L1, TDRP, BMP3, CCDC7, LRRC34,
ARHGAP1, TSACC, PKD1, USP26, PARG, ZNF331, RXFP1, PRAME, CADM1, MCAT, AVP, CDC27, BRCA2, HMGB3, VCX, CLCN7, IFNB1, VIP, REL, VSIG1, HSPA9, POLG, XPA, UBL4A, EIF1AY,
LHX1, SCN1A, VCX2, CALCA, CASP2, CLTRN, MGAT4C, GNA15, POLI, RDH14, RAB8B, ERG, SUV39H2, RARG, TMEM225, SPATA25, H3C7, H3C8, H3C4, H3C12, H3C11, NXF3, NBPF3, MYC, PTPN23,
UBE3A, H3C2, NUP50, SHPK, PMP22, HLA-C, TRPM8, RAC3, KCNK4, PRNP, EVL, SEPTIN5, KRT20, GNA11, ZXDB, PISD, RAD50, ACOT7, PXT1, GHRH, VCX3B, CAMK2G, SLC24A1, PALM2AKAP2, PUM1,
DIO1, NPM1, ACSL3, GFER, ISM1, TESC, POLB, RAC2, C2CD4D, WHR1, CDKN1A, GRIN3A, GH2, GFAP, VDAC2, ESCO2, ASXL1, SLC5A3, CTSS, SLC2A3, ZNF84, DES, WNT5A, RSPO2, DYDC1,
SP1, SLC30A5, TEX13A, PFKM, DACT2, LINS1, FLT1, ILF3, F8A1, F8A2, IGFBP1, PEG10, SPAG11B, SLC10A2, WNT3A, NEUROG3, CACNA1A, NME1, SPSB4, HBA2, PRSS37, MTFR2, FGF3, NAA10, VCX3A,
LIG4, RANBP1, PSMB3, CFLAR, GMCL1, SLC25A6, IGFBP2, POU3F1, KIF23, NF1, CEP55, ARPP19, MAGEA9B, MAGEA9, PHEX, CNIH1, GRB10, SEPTIN7, CDK5, GJD2, MBD6, PSMB2, SPDL1, PPIA, KISS1R,
PPP1R42, MDH2, MCM2, SMARCA2, SLC7A11, TRPV4, LGR4, PERP, RBM7, UNG, TAF8, CNST, CTTN
